Pathway: angiotensin II signaling pathway via AT1 receptor
Species: Rattus norvegicus
Database: Rat Genome Database Pathway Ontology annotations
Description: Angiotensin II signaling through the angiotensin type 1 receptor (AT1) activates downstream signaling pathways and elicits a broad range of physiological responses. It is involved in the regulation of blood pressure and volume, water and electrolyte balance and exerts a potent vasoconstrictive effect.
Identifier: PW:0000527
Parent terms: is a angiotensin II signaling pathway
Evidence codes: IDA direct assay; IMP mutant phenotype; ISO sequence orthology; TAS traceable author statement

Genes annotated directly (16):
- Agtr1a (angiotensin II receptor, type 1a): IDA PMID:14559250; IDA PMID:9287353; IMP PMID:12446719; 1 more
- Rgs2 (regulator of G-protein signaling 2): ISO PMID:12588881
- Agtr1b (angiotensin II receptor, type 1b): TAS PMID:10977869
- Grk3 (G protein-coupled receptor kinase 3): ISO PMID:16304060
- Agt (angiotensinogen): TAS PMID:16141358
- Tyk2 (tyrosine kinase 2): IMP PMID:9314843
- Grk6 (G protein-coupled receptor kinase 6): ISO PMID:16304060
- Agtrap (angiotensin II receptor-associated protein): IMP PMID:17875818
- Arrb2 (arrestin, beta 2): ISO PMID:16304060
- Gna11 (G protein subunit alpha 11): ISO PMID:16141358
- Grk2 (G protein-coupled receptor kinase 2): ISO PMID:16304060
- Jak2 (Janus kinase 2): IDA PMID:9287353; IMP PMID:9314843
- Arrb1 (arrestin, beta 1): ISO PMID:16304060
- Gnaq (G protein subunit alpha q): ISO PMID:16141358
- Grk5 (G protein-coupled receptor kinase 5): ISO PMID:16304060
- Arap1 (ArfGAP with RhoGAP domain, ankyrin repeat and PH domain 1): IDA PMID:14559250
